# trunk neural crest cell migration (GO:0036484)

Organism: Mus musculus
Source: miEAA, GO Annotations indirect mature

microRNAs (27):
mmu-miR-669o-3p, mmu-miR-669a-3-3p, mmu-miR-146b-5p, mmu-miR-466f-3p, mmu-miR-1894-3p, mmu-miR-146a-5p, mmu-miR-362-3p, mmu-miR-210-3p, mmu-miR-669a-3p, mmu-miR-5122, mmu-miR-329-3p, mmu-miR-466i-3p, mmu-miR-3082-5p, mmu-miR-149-5p, mmu-miR-344d-3p, mmu-miR-410-3p, mmu-miR-17-5p, mmu-miR-1912-3p, mmu-miR-466l-3p, mmu-miR-23b-3p, mmu-miR-23a-3p, mmu-miR-700-3p, mmu-miR-126a-5p, mmu-miR-425-5p, mmu-miR-344e-3p,
mmu-let-7b-5p, mmu-miR-24-3p
